Organism: Homo sapiens
Source: Enrichr library Virus-Host PPI P-HIPSTer 2020
Set type: human proteins that interact, or are predicted to interact, with a virus or viral protein
Resource: http://phipster.org/

Genes (396):
A8MQB9, A8MYG8, ABTB2, ABTB3, ACAP1, ACAP2, ACAP3, ACBD6, AGAP1, AGAP11, AGAP3, AGAP4, AGAP5, AGAP7P, AKT1, ANK1, ANK2, ANK3, ANKAR, ANKDD1A, ANKDD1B, ANKEF1, ANKFN1, ANKFY1, ANKHD1,
ANKIB1, ANKK1, ANKLE1, ANKLE2, ANKMY1, ANKMY2, ANKRA2, ANKRD1, ANKRD10, ANKRD11, ANKRD12, ANKRD13A, ANKRD13B, ANKRD13C, ANKRD16, ANKRD17, ANKRD18A, ANKRD18B, ANKRD19P, ANKRD2, ANKRD20A1, ANKRD20A2P, ANKRD20A3P, ANKRD20A4P, ANKRD20A5P,
ANKRD20A8P, ANKRD22, ANKRD23, ANKRD24, ANKRD26, ANKRD26P1, ANKRD27, ANKRD28, ANKRD29, ANKRD30A, ANKRD30B, ANKRD30BL, ANKRD31, ANKRD33, ANKRD33B, ANKRD34A, ANKRD34B, ANKRD34C, ANKRD35, ANKRD36, ANKRD36B, ANKRD36C, ANKRD37, ANKRD39, ANKRD40,
ANKRD42, ANKRD44, ANKRD46, ANKRD49, ANKRD50, ANKRD52, ANKRD53, ANKRD54, ANKRD55, ANKRD6, ANKRD60, ANKRD61, ANKRD62, ANKRD63, ANKRD65, ANKRD66, ANKRD7, ANKRD9, ANKS1A, ANKS1B, ANKS3, ANKS4B, ANKS6, ANKZF1, APP,
ASAP1, ASAP2, ASB1, ASB10, ASB11, ASB12, ASB13, ASB14, ASB15, ASB16, ASB18, ASB2, ASB3, ASB4, ASB5, ASB6, ASB7, ASB8, ASB9, ASPG, ASZ1, AURKA, AURKC, BAG3, BARD1,
BCL3, BCOR, BCORL1, BRCA1, CAMKK1, CAMTA2, CASKIN1, CASKIN2, CASP1, CASP10, CASP14, CASP2, CASP3, CASP4, CASP5, CASP7, CASP8, CASP9, CCDC144A, CDC42BPG, CDK1, CDK11B, CDK2, CDK4, CDK5,
CDK6, CDK7, CDKL1, CDKN2A, CDKN2B, CDKN2C, CDKN2D, CILK1, CLIP3, CLIP4, CSNK1A1, CSNK1D, CSNK2A1, CTTNBP2, DAPK1, DAPK3, DCLK1, DCLK3, DDR2, DGKI, DGKZ, DYRK4, DZANK1, EGFR, EHMT1,
EHMT2, EP300, ERBB2, ERBB3, ERBB4, ESPN, ESPNL, ESR1, FANK1, FEM1A, FEM1B, FEM1C, FHL2, FN1, FYN, GABPB1, GABPB2, GIT2, GLS2, GPANK1, GRB2, GRK1, GRK2, GRK5, GSK3B,
HACE1, HECTD1, HIPK4, HSPA4, HSPA5, HSPA8, IBTK, ILK, INVS, IRAK1, KALRN, KANK2, KANK3, KANK4, KIDINS220, KRIT1, LATS1, LIMS2, LRRK1, LRRK2, MAP2K7, MAP3K1, MAP3K13, MAP3K6, MAP3K8,
MAPK1, MAPK14, MAPK3, MAPK4, MAPK8, MAPKAPK3, MAST1, MAST3, MAST4, MELK, MIB1, MIB2, MPHOSPH8, MSN, MTPN, NEK10, NEK4, NEK6, NFAT5, NFATC2, NFATC3, NFKB1, NFKB2, NFKBIA, NFKBIB,
NFKBID, NFKBIE, NFKBIZ, NIM1K, NOTCH1, NOTCH2, NOTCH3, NOTCH4, NRARP, NUAK1, NUDT12, OSBPL1A, OSTF1, PAK1, PAK3, PDPK1, PDPK2P, PHKG1, PHKG2, PLA2G6, PLK1, PLK2, PLK3, PLK4, PLS3,
PNCK, POTEA, POTEB, POTEB2, POTEC, POTED, POTEE, POTEF, POTEG, POTEH, POTEI, POTEJ, POTEM, PPP1CA, PPP1CB, PPP1CC, PPP1R12A, PPP1R12B, PPP1R12C, PPP1R16A, PPP1R16B, PPP1R27, PPP2CA, PRICKLE1, PRICKLE2,
PRKAA1, PRKACA, PRKACB, PRKACG, PRKCA, PRKCD, PRKCH, PRKCI, PRKCQ, PRKG2, PRKX, PRKY, PSKH1, PSMD1, PSMD10, PTK6, PXN, Q5SRD3, Q5T2P9, RAD23B, RAI14, RBPJ, REL, RELA, RELB,
RFXANK, RIPK4, RNASEL, RPS3, RPS6KA1, RPS6KA4, RPS6KB1, RPS6KC1, RSKR, SBK2, SGK1, SHANK1, SHANK3, SLF1, SOWAHA, SOWAHC, SOWAHD, SRC, STAT1, STAT3, STK17A, STK24, STK25, STK32C, STK4,
STK40, SUMO2, TANC1, TANC2, TEX14, TNKS, TNKS2, TNNI3K, TONSL, TP53, TP53BP2, TRAF6, TRANK1, TRIB3, TRIM28, TRPA1, TRPC1, TRPC4, TRPC5, TRPV5, TRPV6, TSSK3, TTBK1, TUBA1A, TUBA1B,
TUBA1C, TUBA4A, TUBB, TUBB2A, TUBB2B, TUBB3, TUBB4A, TUBB4B, TUBB6, TUBB8, TUBG1, UACA, UBC, UBD, USH1G, VARS1, VCAM1, YWHAE, ZDHHC13, ZDHHC17, ZYX

Set: Horsepox virus HSPV033c (ankyrin repeats)
